Cell type: Adipocytes
Species: Mus musculus
Database: PanglaoDB
Organ: Connective tissue
Germ layer: Mesoderm

Canonical markers (102):
Acadsb, Acsl1, Acvr1c, Adamts5, Adh1, Adipoq, Adm2, Adrb1, Adrb2, Adrb3, Agt, Angptl2, Aoc3, Apoc1, Aqp5, Ar, Azgp1, Bcat2, C3, Ca3, Ccl11, Cdo1, Cfd, Cidea, Cidec,
Cited1, Col6a2, Cpped1, Cpt1b, Cpxm1, Creb3l1, Cyp11b2, Cyp1b1, Cyp27a1, Deptor, Dpt, Ebf2, Egfr, Lbp, Elovl3, Epsti1, Esm1, Fabp4, Ffar2, Fgf7, Fmo1, Fzd4, Gdf10, Gulp1, H6pd,
Hoxc9, Hsd11b1, Ifi211, Lep, Lgals12, Lhx8, Tbx1, Lox, Lpin1, Lrp1, Maob, Mc2r, Mest, Metrn, Metrnl, Mmp2, Mpzl1, Myo1c, Nmb, Nnmt, Nqo1, P2rx5, Pck1, Pde3b, Pikfyve,
Plin1, Pnpla2, Postn, Pparg, Ppargc1a, Prdm16, Ptges, Rarres2, Retn, Serpinf1, Slc1a5, Slc2a4, Slc36a2, Socs1, Xdh, Stat6, Steap4, Tcf21, Tfe3, Tlr2, Tlr4, Tmem26, Tnfrsf9, Trip10, Tspo,
Ucp1, Zbtb16

Other markers (14):
- Arnt (aryl hydrocarbon receptor nuclear translocator)
- Crnde (colorectal neoplasia differentially expressed, non-protein coding)
- Fst (follistatin)
- Appl2 (adaptor protein, phosphotyrosine interaction, PH domain and leucine zipper containing 2)
- Syap1 (synapse associated protein 1)
- Nr1h3 (nuclear receptor subfamily 1, group H, member 3)
- Rspo3 (R-spondin 3)
- Sult1a1 (sulfotransferase family 1A, phenol-preferring, member 1)
- Apol6 (apolipoprotein L 6)
- Col5a3 (collagen, type V, alpha 3)
- Timp1 (tissue inhibitor of metalloproteinase 1)
- Pxmp2 (peroxisomal membrane protein 2)
- Adam12 (ADAM metallopeptidase domain 12)
- Cyth3 (cytohesin 3)
